Gene set: Matrix Metalloproteinases(Mus musculus)
Species: Mus musculus (genes given as human orthologs)
Database: Harmonizome dataset WikiPathways Pathways 2014
Link: http://www.wikipathways.org/instance/WP441_r69114
Set type: pathway

Genes (29):
MMP3, MMP13, MMP9, BSG, MMP20, MMP2, MMP23B, MMP28, MMP1, TCF20, MMP19, MMP21, MMP25, MMP12, TIMP2, MMP7, TIMP1, TIMP4, MMP15, MMP8, MMP14, MMP27, MMP11, MMP24, MMP17,
MMP16, TNF, TIMP3, MMP10
